Gene list: levamisole resistant WBPhenotype:0000421
Species: Caenorhabditis elegans
Database: WormEnrichr library Phenotypes WormBase 2018
Set type: genes associated with a phenotype

Genes (34):
- nra-2 (Nicalin)
- lat-1 (Latrophilin-like protein 1)
- eat-18 (uncharacterized protein)
- alh-6 (Aldehyde dehydrogenase domain-containing protein;L-glutamate gamma-semialdehyde dehydrogenase)
- rpy-1 (43 kDa receptor-associated protein of the synapse homolog)
- emc-6 (ER membrane protein complex subunit 6)
- exoc-8 (Exocyst component Exo84 C-terminal domain-containing protein;PH domain-containing protein)
- M03B6.4 (uncharacterized protein)
- lev-1 (Acetylcholine receptor subunit beta-type lev-1)
- unc-38 (Acetylcholine receptor subunit alpha-type unc-38)
- nra-4 (Nicotinic receptor-associated protein 4)
- unc-74
- lev-8 (AcetylCholine Receptor)
- hlb-1 (Liprin-beta homolog)
- unc-22 (Twitchin;non-specific serine/threonine protein kinase)
- lev-11 (Levamisole resistant protein 11;Tropomyosin;Tropomyosin isoforms a/b/d/f;Tropomyosin isoforms c/e)
- egl-8 (1-phosphatidylinositol 4,5-bisphosphate phosphodiesterase;1-phosphatidylinositol 4,5-bisphosphate phosphodiesterase beta egl-8;Phosphoinositide phospholipase C)
- rps-19 (Small ribosomal subunit protein eS19)
- unc-29 (Acetylcholine receptor subunit beta-type unc-29)
- emc-3 (ER membrane protein complex subunit 3)
- ric-3 (Resistance to inhibitors of cholinesterase protein 3)
- emc-2 (ER membrane protein complex subunit 2)
- exoc-7 (Exocyst complex component 7)
- unc-50 (Protein unc-50)
- perm-3 (ER membrane protein complex subunit 4)
- daf-19 (RFX-like transcription factor daf-19)
- molo-1 (MOLO1 domain-containing protein)
- lev-10 (CUB domain-containing protein)
- itr-1 (Inositol 1,4,5-trisphosphate receptor itr-1)
- lev-9 (Protein lev-9)
- unc-63 (Acetylcholine receptor subunit alpha-type unc-63)
- emc-1 (ER membrane protein complex subunit 1;WD_REPEATS_REGION domain-containing protein)
- rpt-6 (26S proteasome regulatory subunit 8)
- F53H1.4 (PHD-type domain-containing protein)
